ZNF415 (zinc finger protein 415)
Homo sapiens, ChEA3 tissue library, innate immunity

Content: genes co-expressed with the factor in samples of this tissue

Co-expressed genes (300):
GRM7, PALS2, ATP6V1G1P7, ZFP37, RAB36, STX7, CFAP300, KCTD1, PRPF40B, GNAL, NEXMIF, BANK1, RP11-1023L17.1, ZNF658, CNTNAP3B, SYNDIG1, ABLIM1, MACROD2, ZNF441, HMCN2, FAM161A, MTA3, RIMKLA, ZNF385D, SACK1C,
CSPG4P12, PPIL6, KCND3, RALGPS2, DMGDH, SRSF12, DYNC2LI1, ZNF197, ARHGEF4, PEX11A, HUNK, FBXO21, ANKRD36BP1, FRMPD3, TMEM231, CDH8, TLCD5, PRMT8, ASTN1, FAM13C, DACH2, TEKT2, XKR4, PCDH9, DGCR2,
SCN1A, CNPY4, FGD1, FAM117B, LRRC49, LRRTM4, PLEKHG4B, FTO, KLF12, AKAP19, SFT2D3, C1orf210, ING4, MYT1, DDHD2, LSM11, RP13-93L13.2, PRKCE, TACR1, MIGA1, ZFP14, SLC7A14, SOSTDC1, BEND7, PPP2R5B,
ANKRD6, ELAPOR2, ANKRD45, TPTE2P2, COL9A3, ERBB2, TSPAN6, SAMD5, GPR137C, WSCD2, GRM3, SANBR, SSPN, ZFP30, DNAJC18, RC3H2, AC009967.3, DNAAF10, PPP2R2C, ABCB11, SCAI, ASAP3, SNX32, PTK2, SLC30A9,
ZNF74, FBXL4, ZNF776, PALMD, B3GLCT, KLHL28, SCAPER, TBX4, DZIP3, RORA, RNF157, RFTN2, CASC3, C1QTNF6, FOXK1, SHC1P2, ELOVL2, PDILT, BCL11B, AL049794.1, CLCN3, INTS3, GPRASP3, RP11-722G7.1, CEP19,
PCDHB16, GPR12, SUDS3, RTKN2, ARMCX4, COL9A1, BBX, ZNF84, SCRN3, CLASP1, RYR3, PCDHB14, CPLANE1, HLTF, COL19A1, ARHGEF9, EPB41L4A, RPAIN, TTLL7, PAAF1, SHROOM3, IFT81, SMARCC2, RALGPS1, DRAXIN,
FAM9C, NPHP1, SLITRK2, FOXP2, TP53BP1, TRIM23, KLC2, CROCCP2, CEP97, TNKS, MORN4, LRRC34, ARL10, STK33, P2RX5, ZNF568, MAPK8IP2, HECW1, GABRB3, SUSD5, MTX3, PNMA8A, LRRC7, LARGE1, DENND5B,
MMP24, EBF1, CHD7, FZD3, CD79B, ST8SIA1, LRRC37BP1, ATCAY, TMEM106B, ABAT, MAP3K9, IFT38, WDR17, AP3B2, CFAP299, HACE1, ST6GAL1, BICD1, ZNF292, FER, P3H4, ZNF608, NTRK3, SLC2A10, DHFR2,
SRCIN1, ADCY2, MLF1, GTF2IRD2B, FAM229B, DNAH10OS, MYT1L, SCUBE2, COL20A1, CEP89, SYT1, LSAMP, RGSL1, NEGR1, SPECC1L, KIAA1958, KLHL35, EGLN1, SPAG16, C1orf167, ST6GAL2, SRSF5, ZNF418, HP1BP3, PREX2,
SCN3B, SEPTIN7, SPAAR, ZNF677, RIMS1, MTCL1, CNTNAP3, ZNF532, TMEM169, PLCXD3, GNAZ, PHKB, PDZRN3, NCBP2, TMEM98, CC2D2A, UGT2B7, NCKAP1, CSMD2, LMNTD1, WDR6, KLHL27, FAT3, FAM184B, RP11-382A20.3,
USP47, CELSR3, FRRS1L, PSPH, ZNF587P1, PDE3A, CCDC8, SRGAP3, CCDC141, TSSK2, SULT1C4, POU5F2, CRB1, GPR173, CACNG8, CNTNAP2, KIF3A, SETBP1, ALDH7A1, SACS, LSM14A, PSIP1, CLSTN2, PLEKHG1, ZC3H6,
KAT6B, CCNJL, ELAVL2, PCDHB2, ZNF827, TNFRSF13C, DENND6A, BMP7, AS3MT, PFKM, PXYLP1, SHANK2, SCRN1, TUT4, FFAR1, NFASC, AFF3, TTC3, SNAPC3, DENND2A, AC074338.4, ZNF770, CLCC1, SEMA3D, RP11-763B22.7
